Organism: Homo sapiens
Source: Enrichr library DSigDB
Set type: genes related to a drug: targets, kinase assay hits, perturbation signatures and literature links
Resource: http://tanlab.ucdenver.edu/DSigDB/DSigDBv1.0/

Genes (14):
NFE2L2, CYP2C19, CYP2C9, MAP1LC3A, ESR1, TDP1, F7, CFTR, ESR2, NR3C1, AR, CYP2D6, DRD3, CYP1A2

Gene list: mestranol CTD 00006278
